ZNF430 (zinc finger protein 430)
Homo sapiens, ChEA3 tissue library, hematopoietic

Content: genes co-expressed with the factor in samples of this tissue

Co-expressed genes (300):
ATP6V0CP2, AC007899.3, RP11-526I8.2, NFYA, RP11-298A10.2, RP11-399N22.3, ZNF506, PTGR2, RP11-709A23.2, NBR2, SSBP2, RP11-281P11.1, LRRC74B, HAP1, RBFOX3, TUBE1, RP11-343C2.10, PIGR, RP11-156P1.2, PNPT1P2, LRRC36, HERC2P8, HERC2P5, ATP5MGL, PLPP2,
XAF1, ONECUT3, IGHV5-78, HAMP, GGT6, PDE4C, DENND2C, MOGAT3, SH2D3A, CFAP74, SYNJ2BP, BPIFB2, SCRG1, ZNF474, VDAC2P2, DHRS2, SLC35F5, SLC30A2, TSPAN10, FGFR2, TCF23, PRKN, PSG9, XIAP, SHISAL2A,
NPFFR1, CHST6, UBE2B, PLA2G4C, AC016712.1, BOLA2P2, TRMT10B, AC073065.3, TLCD2, MARK2P17, SUPT3H, RNF207, CA5A, KANSL1, RP11-484L7.1, P2RX5-TAX1BP3, MAPK13, PSPN, CCDC40, PLA2G4D, TACC2, TSC1, RP11-347C12.3, ZNF264, DACT3,
CA6, SBSPON, CTC-559E9.6, USHBP1, STRA6, FBXO48, CTD-2179L22.1, DRAXIN, PAX4, MOBP, CX3CL1, AL645728.1, ZNF969P, LHFPL5, ZFP42, SRSF3, FER1L4, ADAM29, PGBD5, TFAP4, PCDHGA8, F2RL3, DNAJC18, CAMK2B, RP11-266L9.1,
DNAH7, HMGB1P39, ZNF713, MCMDC2, PRR27, MTFMT, SLC29A4, RP1-296G17.3, KSR2, KCNE4, RP11-347C12.1, XKR4, RD3, IGDCC3, SAMD5, WDR31, SLC7A14, GALR1, BNIP3P28, SLC28A2, CTD-2206N4.4, ZNF843, AL353898.1, GJC1, TRPV3,
CAPS, RP11-58E21.1, RFPL3S, BCAS4, SSTR2, GREB1, SCN3B, HINFP, RPS6KC1, RERG, MTERF2, RP11-617J18.1, RBMS3, SPDYE14, FUT2, GLB1L3, MTND4P30, CPT1C, FITM2, MAST1, SULT2A1, Z97634.3, SCIN, RP11-312P21.2, HTR1D,
ZNF689, OR1AB1P, PIPOX, SLC36A2, DRC8, YIPF6, RPLP0P2, OPA3, TYRO3, FAM74A4, SRGAP3, LONRF2, CA14, PNMA2, DNAH10OS, FLG2, USP9Y, HCAR1, ZNF714, C2orf92, KCNJ14, EFCAB5, GRAMD2A, CCL16, SLC6A4,
AQP6, STMND1, KB-1980E6.2, RAB40B, AADACL2, RP11-358L22.2, OR13I1P, RP11-367O10.1, PKD2, LYPD5, CLDN18, SLC1A2, ZNF674, CCDC27, ZNF382, PPP5D1P, IQANK1, CCR4, TRBV10-2, SLC24A2, RP1-34L19.1, ZNF197, HSD17B13, RP11-2I17.1, ABCB5,
AC110926.4, ZNF546, PYGM, AC009967.3, S1PR3, SHISA2, GTF2IRD2, LRRC74BNL, HRH4, PAK4, ARPIN, TMEM130, TMEM105, DENND2A, C5AR2, ATP6V0D2, ZNF716, PRSS27, GTF2IRD1, ZNF556, BNIP3P37, YWHAQP5, LRTOMT, CYP4F8, GPR83,
PTPRH, PNPLA1, BMPR1A, DDX25, PLXDC1, GYG2P1, RBP7, RFTN2, RP11-231P20.2, MRPS17P1, MAPT, ARHGEF4, FRMPD1, ARHGAP28, AIPL1, TIPE1, RIMS2, RP13-130D24.1, DUOX1, KCTD19, MAS1, PCDHA5, ZNF793, MANSC1, MPLKIP,
RP11-339B9.1, CHST5, RPP14, GIPR, DIPK2B, PCDHB1, ADGRF1, ARHGAP8, ZNF490, PSMD10P2, AGPAT5P1, RP11-23E10.4, ITGA1, AC137527.2, RP11-153F5.2, ZBTB8B, CCDC30, CFAP221, AC007557.5, RBM22P2, AC006335.10, CH17-223I5.7, RP5-1193P9.2, TTYH1, CNEP1R1,
CTB-147N14.7, MAP3K13, TSPY18P, TSPY19P, RP11-507A3.1, CT47A6, AC087499.8, IGHVII-62-1, RP11-529J17.5, AC087651.1, RGS9, RP11-17E15.1, FXYD6P3, RP11-627K11.5, AC005042.1, AC006499.9, AC007322.5, AC008622.1, AC008641.1, AC011380.1, AC012363.1, AC016734.1, AC018902.1, AC022210.1, AC026449.1
